Gene set: memory impairment
Species: Homo sapiens
Database: Harmonizome dataset GWASdb SNP-Phenotype Associations
Description: An impairment of memory as manifested by a reduced ability to remember things such as dates and names, and increased forgetfulness. (Human Phenotype Ontology, HP_0002354)
Link: http://jjwanglab.org/gwasdb/gwasdb2/gwasdb2/go_trait/HP:0002354
Set type: phenotype
Association: gene-phenotype associations by manual GWAS curation
Measurement: genetic association by data aggregation from genome-wide association and other genetic association studies

Genes (19):
- CAMTA1 (calmodulin binding transcription activator 1)
- CTNNBL1 (catenin beta like 1)
- WWC1 (WW and C2 domain containing 1)
- TTC21B (tetratricopeptide repeat domain 21B)
- P2RY6 (pyrimidinergic receptor P2Y6)
- PPARG (peroxisome proliferator activated receptor gamma)
- SCN1A (sodium voltage-gated channel alpha subunit 1)
- TBC1D8 (TBC1 domain family member 8)
- GFRA1 (GDNF family receptor alpha 1)
- SPOCK1 (SPARC (osteonectin), cwcv and kazal like domains proteoglycan 1)
- COX6C (cytochrome c oxidase subunit 6C)
- KHDRBS2 (KH RNA binding domain containing, signal transduction associated 2)
- DEPDC5 (DEP domain containing 5, GATOR1 subcomplex subunit)
- ZDHHC3 (zDHHC palmitoyltransferase 3)
- FOXF1 (forkhead box F1)
- ZNF638 (zinc finger protein 638)
- TAFA5 (TAFA chemokine like family member 5)
- RREB1 (ras responsive element binding protein 1)
- LRRC4C (leucine rich repeat containing 4C)
